# Charcot-Marie-Tooth disease type 4B1

Organism: Rattus norvegicus
Source: Rat Genome Database disease ontology annotations
Evidence codes: ISO sequence orthology; ISS sequence or structural similarity

A Charcot-Marie-Tooth disease type 4 that has material basis in mutation in the gene encoding the myotubularin-related protein-2 (MTMR2).

Genes annotated directly (1):
- Mtmr2 (myotubularin related protein 2): ISO from CTD; ISO from OMIM; ISO from ClinVar PMID:10802647; 1 more

Identifier: DOID:0110191
Synonyms: autosomal recessive Charcot-Marie-Tooth disease with focally folded myelin sheaths type 4B1; Charcot-Marie-Tooth disease, demyelinating, type 4B1; Charcot-Marie-Tooth disease, type 4B; Charcot-Marie-Tooth neuropathy, type 4B1; CMT4B; CMT4B1
Parent terms: is a Charcot-Marie-Tooth disease type 4; is a autosomal recessive disease
